Disease: allergic contact dermatitis
Species: Mus musculus
Database: Alliance of Genome Resources disease annotations
Description: A contact dermatitis that is an allergic skin reaction to foreign chemical or substances leading to red, itchy, weepy reaction where the skin has come into contact with a substance that the immune system recognizes as foreign.
Identifier: DOID:3042
Synonyms: Allergic Contact Dermatitides; allergic eczema; Allergic Eczematous Dermatitides; Allergic Eczematous Dermatitis; atopic eczema
Parent terms: is a contact dermatitis; is a Delayed Hypersensitivity
Child terms with annotated genes: atopic dermatitis (106)
Evidence codes: IEA electronic annotation

Associated genes (15):
- Tap2 (transporter 2, ATP-binding cassette, sub-family B (MDR/TAP)): implicated via orthology, IEA based on TAP2 (Hsa)
- Ccr5 (C-C motif chemokine receptor 5): marker via orthology, IEA based on Ccr5 (Rno)
- Nat1 (N-acetyl transferase 1): implicated via orthology, IEA based on NAT1 (Hsa), NAT2 (Hsa)
- Npsr1 (neuropeptide S receptor 1): implicated via orthology, IEA based on NPSR1 (Hsa)
- Vegfa (vascular endothelial growth factor A): marker via orthology, IEA based on VEGFA (Hsa), Vegfa (Rno)
- Ccr1l1 (C-C motif chemokine receptor 1 like 1): implicated via orthology, IEA based on CCR1 (Hsa)
- Nat3 (N-acetyltransferase 3): implicated via orthology, IEA based on NAT1 (Hsa), NAT2 (Hsa)
- Kdr (kinase insert domain protein receptor): marker via orthology, IEA based on KDR (Hsa)
- Flt1 (FMS-like tyrosine kinase 1): marker via orthology, IEA based on FLT1 (Hsa)
- Tlr4 (toll-like receptor 4): implicated via orthology, IEA based on TLR4 (Hsa)
- Nat2 (N-acetyltransferase 2 (arylamine N-acetyltransferase)): implicated via orthology, IEA based on NAT1 (Hsa), NAT2 (Hsa)
- Il18bp (interleukin 18 binding protein): implicated via orthology, IEA based on IL18BP (Hsa)
- Mmp9 (matrix metallopeptidase 9): marker via orthology, IEA based on Mmp9 (Rno)
- Mmp3 (matrix metallopeptidase 3): marker via orthology, IEA based on Mmp3 (Rno)
- Ccr1 (C-C motif chemokine receptor 1): implicated via orthology, IEA based on CCR1 (Hsa)

Further genes annotated to more specific terms (100):
- Ifng (interferon gamma)
- Il4ra (interleukin 4 receptor, alpha)
- Shoc2 (Shoc2, leucine rich repeat scaffold protein)
- Cma1 (chymase 1, mast cell)
- Phf11a (PHD finger protein 11A)
- Ccl27al (C-C motif chemokine ligand 27A like)
- Nr1i2 (nuclear receptor subfamily 1, group I, member 2)
- Phf11d (PHD finger protein 11D)
- Il18 (interleukin 18)
- Ccl27a (C-C motif chemokine ligand 27A)
- Il13ra1 (interleukin 13 receptor, alpha 1)
- Traf3ip2 (TRAF3 interacting protein 2)
- Il25 (interleukin 25)
- Rnase2a (ribonuclease, RNase A family, 2A (liver, eosinophil-derived neurotoxin))
- Ntrk1 (neurotrophic tyrosine kinase, receptor, type 1)
- Trpv3 (transient receptor potential cation channel, subfamily V, member 3)
- Il5 (interleukin 5)
- Tlr2 (toll-like receptor 2)
- Phf11c (PHD finger protein 11C)
- Apoe (apolipoprotein E)
- Gstm6 (glutathione S-transferase, mu 6)
- Gstm2 (glutathione S-transferase, mu 2)
- Gstm3 (glutathione S-transferase, mu 3)
- Hnmt (histamine N-methyltransferase)
- Nod1 (nucleotide-binding oligomerization domain containing 1)
- Phf11 (PHD finger protein 11)
- Casp1 (caspase 1)
- Timd2 (T cell immunoglobulin and mucin domain containing 2)
- Adam17 (a disintegrin and metallopeptidase domain 17)
- Gstt1 (glutathione S-transferase, theta 1)
- Gstp2 (glutathione S-transferase, pi 2)
- Cx3cl1 (C-X3-C motif chemokine ligand 1)
- Il4 (interleukin 4)
- Ctse (cathepsin E)
- Ccr2 (C-C motif chemokine receptor 2)
- Havcr1 (hepatitis A virus cellular receptor 1)
- Bdnf (brain derived neurotrophic factor)
- Ear1 (eosinophil-associated, ribonuclease A family, member 1)
- Pcdh1 (protocadherin 1)
- Il13ra2 (interleukin 13 receptor, alpha 2)
- Rnase2b (ribonuclease, RNase A family, 2B (liver, eosinophil-derived neurotoxin))
- Flg (filaggrin)
- Ccl26 (C-C motif chemokine ligand 26)
- Timd5 (T cell immunoglobulin and mucin domain containing 5)
- Il17a (interleukin 17A)
- Tgfb1 (transforming growth factor, beta 1)
- Casp8 (caspase 8)
- Col6a5 (collagen, type VI, alpha 5)
- Noa (Naruto Otsuka atrichia)
- Ms4a2 (membrane-spanning 4-domains, subfamily A, member 2)
- Cdsn (corneodesmosin)
- Gstp1 (glutathione S-transferase, pi 1)
- Vdr (vitamin D (1,25-dihydroxyvitamin D3) receptor)
- Wasl (WASP like actin nucleation promoting factor)
- Fcgr3 (Fc receptor, IgG, low affinity III)
- Gstp3 (glutathione S-transferase pi 3)
- Ear10 (eosinophil-associated, ribonuclease A family, member 10)
- Ccr3 (C-C motif chemokine receptor 3)
- Nfkbia (nuclear factor of kappa light polypeptide gene enhancer in B cells inhibitor, alpha)
- Nfkbiz (nuclear factor of kappa light polypeptide gene enhancer in B cells inhibitor, zeta)
- Cd40 (CD40 antigen)
- Ear4 (eosinophil-associated, ribonuclease A family, member 4)
- Gstm1 (glutathione S-transferase, mu 1)
- Ngfr (nerve growth factor receptor (TNFR superfamily, member 16))
- F2 (coagulation factor II)
- Ccl27b (C-C motif chemokine ligand 27b)
- Tmem79 (transmembrane protein 79)
- Tlr7 (toll-like receptor 7)
- Ear14 (eosinophil-associated, ribonuclease A family, member 14)
- Ctla4 (cytotoxic T-lymphocyte-associated protein 4)
- Selp (selectin, platelet)
- Cldn1 (claudin 1)
- Il21r (interleukin 21 receptor)
- Ear3 (eosinophil-associated, ribonuclease A family, member 3)
- Relb (Relb proto-oncogene, NFKB subunit)
- Il13 (interleukin 13)
- C3 (complement component 3)
- Fcgr2b (Fc receptor, IgG, low affinity IIb)
- Timd6 (T cell immunoglobulin and mucin domain containing 6)
- Il2 (interleukin 2)
- Ear6 (eosinophil-associated, ribonuclease A family, member 6)
- Cldn23 (claudin 23)
- Timd4 (T cell immunoglobulin and mucin domain containing 4)
- Il17f (interleukin 17F)
- Ccl20 (C-C motif chemokine ligand 20)
- Spink5 (serine peptidase inhibitor, Kazal type 5)
- Apoc1 (apolipoprotein C-I)
- Mbl2 (mannose-binding lectin (protein C) 2)
- Dock8 (dedicator of cytokinesis 8)
- Ngf (nerve growth factor)
- Cx3cr1 (C-X3-C motif chemokine receptor 1)
- Phf11b (PHD finger protein 11B)
- Tlr8 (toll-like receptor 8)
- Klk7 (kallikrein related-peptidase 7 (chymotryptic, stratum corneum))
- Tnfaip6 (tumor necrosis factor alpha induced protein 6)
- Tslp (thymic stromal lymphopoietin)
- Ear2 (eosinophil-associated, ribonuclease A family, member 2)
- Stat6 (signal transducer and activator of transcription 6)
- Tnf (tumor necrosis factor)
- Sharpin (SHANK-associated RH domain interacting protein)
